Organism: Pseudomonas aeruginosa PAO1
Source: Gene Ontology annotations
Aspect: biological process
Evidence codes: IBA biological aspect of ancestor; IEA electronic annotation

Genes annotated directly (2):
- ppgL (gluconolactonase PpgL): involved in, IBA
- tktA (transketolase): involved in, IBA

Genes annotated directly: involved in, IEA (6):
rpiA rpe zwf PA5439 pgl tal

GO term: pentose-phosphate shunt
The metabolic process in which glucose-6-phosphate is oxidized to form carbon dioxide (CO2) and ribulose 5-phosphate, coupled to reduction of NADP+ to NADPH; ribulose 5-P then enters a series of reactions that can yield biosynthetic precursors (ribose-5-phosphate and erythrose-4-phosphate) and glycolytic intermediates (fructose-6-phosphate and glyceraldehyde-3-phosphate).
Identifier: GO:0006098
Synonyms: hexose monophosphate pathway; pentose phosphate pathway; pentose phosphate shunt; pentose-phosphate pathway
Parent terms: is a NADPH regeneration; is a glucose 6-phosphate metabolic process
Child terms with annotated genes: pentose-phosphate shunt, oxidative branch (2); pentose-phosphate shunt, non-oxidative branch (4)
